Organism: Mus musculus
Source: Enrichr library MGI Mammalian Phenotype 2017
Set type: genes associated with a phenotype

Genes (31):
- Mbnl3 (muscleblind like splicing factor 3)
- Arhgap26 (Rho GTPase activating protein 26)
- Hspd1 (heat shock protein 1 (chaperonin))
- Cebpb (CCAAT/enhancer binding protein beta)
- Mnx1 (motor neuron and pancreas homeobox 1)
- Selenon (selenoprotein N)
- Dnm2 (dynamin 2)
- Klhl40 (kelch-like 40)
- Scn8a (sodium channel, voltage-gated, type VIII, alpha)
- Sod2 (superoxide dismutase 2, mitochondrial)
- Magel2 (MAGE family member L2)
- Myoz2 (myozenin 2)
- Dst (dystonin)
- Myoz1 (myozenin 1)
- Tnnt1 (troponin T1, skeletal, slow)
- Foxn1 (forkhead box N1)
- Mbnl2 (muscleblind like splicing factor 2)
- Lmna (lamin A)
- Smn1 (survival motor neuron 1)
- Ltn1 (listerin E3 ubiquitin protein ligase 1)
- Pomgnt1 (protein O-linked mannose beta 1,2-N-acetylglucosaminyltransferase)
- Prkab2 (protein kinase, AMP-activated, beta 2 non-catalytic subunit)
- Dusp1 (dual specificity phosphatase 1)
- Mtm1 (X-linked myotubular myopathy gene 1)
- Agtpbp1 (ATP/GTP binding protein 1)
- Neb (nebulin)
- Lmod3 (leiomodin 3 (fetal))
- Afg3l2 (AFG3-like AAA ATPase 2)
- Dmd (dystrophin, muscular dystrophy)
- Lep (leptin)
- Ryr1 (ryanodine receptor 1, skeletal muscle)

Gene set: MP:0009400 decreased skeletal muscle fiber size
